renal tubule epithelium
Mus musculus, Alliance of Genome Resources curated wild-type expression

Identifier: EMAPA:36524
Parent terms: part of renal tubule
Aspect: anatomical structure

Genes expressed here (6):
- Pkhd1 (polycystic kidney and hepatic disease 1): (TS28, knock-in reporter) PMID:18235088
- Pcna (proliferating cell nuclear antigen): (TS28, immunohistochemistry) PMID:18356167
- Lmna (lamin A): (TS28, immunohistochemistry) PMID:2680424
- Nek1 (NIMA (never in mitosis gene a)-related expressed kinase 1): (TS28, immunohistochemistry) PMID:25030234
- Pdgfa (platelet derived growth factor, alpha): (TS28, knock-in reporter) PMID:25166724
- Ndrg2 (N-myc downstream regulated gene 2): (TS28, immunohistochemistry) PMID:16520977
